Organism: Homo sapiens
Source: Harmonizome dataset DisGeNET Gene-Disease Associations
Set type: disease
Association: gene-disease associations curated from genetic association studies
Measurement: genetic association by data aggregation from genome-wide association and other genetic association studies

Genes (30):
- AFP (alpha fetoprotein)
- ANOS1 (anosmin 1)
- CFTR (CF transmembrane conductance regulator)
- DDX3X (DEAD-box helicase 3 X-linked)
- FGFR1 (fibroblast growth factor receptor 1)
- FRAS1 (Fraser extracellular matrix complex subunit 1)
- FREM1 (FRAS1 related extracellular matrix 1)
- FREM2 (FRAS1 related extracellular matrix 2)
- GDNF (glial cell derived neurotrophic factor)
- GEN1 (GEN1 structure-specific endonuclease)
- GGT1 (gamma-glutamyltransferase 1)
- GGTLC3 (gamma-glutamyltransferase light chain family member 3)
- GREB1L (GREB1 like retinoic acid receptor coactivator)
- HNF1A (HNF1 homeobox A)
- HNF1B (HNF1 homeobox B)
- HOXD11 (homeobox D11)
- IFNG (interferon gamma)
- IFT27 (intraflagellar transport 27)
- IRF6 (interferon regulatory factor 6)
- NOTUM (notum, palmitoleoyl-protein carboxylesterase)
- PAX2 (paired box 2)
- PUF60 (poly(U) binding splicing factor 60)
- RAB40B (RAB40B, member RAS oncogene family)
- RARA (retinoic acid receptor alpha)
- RET (ret proto-oncogene)
- SERPINA4 (serpin family A member 4)
- SIX1 (SIX homeobox 1)
- SOX8 (SRY-box transcription factor 8)
- SOX9 (SRY-box transcription factor 9)
- TMCO1 (transmembrane and coiled-coil domains 1)

Gene set: Congenital Absence Of Kidney
Link: https://www.disgenet.org/browser/0/1/0/C0542519
